Gene list: zinc II ion transmembrane transport (GO:0071577)
Species: Caenorhabditis elegans
Database: WormEnrichr library Coexpression Predicted GO Biological Process 2018
Set type: genes predicted for the term from their co-expression with genes already linked to it

Genes (200):
ctsa-3.1, fce-1, sdha-1, R07B7.9, aat-4, got-2.2, tpst-1, vha-20, F09E5.3, bas-1, oatr-1, F30F8.9, acox-1.6, famk-1, soc-2, nspg-6, Y7A5A.1, pst-2, ile-2, bli-3, cri-3, gas-1, AC3.5, B0395.3, pcp-2,
haly-1, lpr-4, hacl-1, dhs-21, dpy-31, T25B9.9, F35F10.1, snf-3, aagr-1, sgn-1, F49E12.10, bre-3, spl-1, nhx-2, F56F10.1, B0205.4, nstp-10, sesn-1, abch-1, Y32F6B.1, srp-6, lfe-2, dhcr-24, gpa-17, daf-22,
erd-2.1, bus-17, tag-123, haf-3, pgp-3, pst-1, mig-23, pgk-1, elo-1, pept-3, rhr-1, nhx-8, acd-1, hyl-1, pfut-1, pcp-3, gsnl-1, sek-6, K08D8.5, etfa-1, dhp-1, kcc-1, adm-4, haf-4, hrdl-1,
C18B12.4, slc-9B.2, Y38F2AR.12, got-1.2, haf-9, sec-61.A, psd-1, lgc-27, F11A10.6, cyp-33C9, slc-36.1, ile-1, pcp-4, sgk-1, Y54G2A.18, mboa-1, cpt-4, gly-5, vha-4, pept-1, hyl-2, ttm-5, cbl-1, spl-3, cpz-2,
lin-18, lpr-6, F41E7.2, aman-3, apy-1, ptr-4, F35C8.5, fecl-1, nuo-4, nra-2, prx-6, rhi-1, qdpr-1, ero-1, adt-2, cdf-1, cnnm-2, klf-1, lgc-44, K02G10.5, men-1, fitm-2, rml-1, eat-17, ptr-1,
srf-3, pcp-1, tmem-135, sel-11, T04B8.5, gly-4, sft-4, gale-1, tdo-2, cgt-3, amt-4, lpr-1, tomm-40, slc-36.2, strt-10, bckd-1B, nhr-23, C01B10.3, plpp-1.3, Y37E11AM.3, cept-1, copd-1, let-754, ZK858.6, B0303.11,
ctsa-2, skat-1, ceh-22, C26C6.9, prx-13, odr-4, acl-12, C05C8.7, hut-1, abhd-3.1, acy-3, inx-16, gly-3, arx-1, ctsa-1.1, C26B9.5, haf-7, pah-1, coq-1, bus-18, nekl-3, mans-2, sulp-8, nhx-9, nstp-2,
acox-1.4, vglu-2, Y41D4A.4, nhr-8, hxk-2, T09F5.1, uba-5, sptl-1, C14H10.3, app-1, pbo-4, fath-1, rpt-1, gba-1, sar-1, W02B12.1, R07E3.1, smp-2, catp-7, R09F10.1, mboa-2, ergi-2, gcp-2.1, nhx-4, gpx-5
